# HEC1A-endometrium

Organism: Homo sapiens
Source: Enrichr library Achilles fitness
Set type: genes whose shRNA knockdown changes the fitness of a cancer cell line more than in other lines
Resource: http://www.broadinstitute.org/achilles

Fitness increased (36):
- BTAF1 (B-TFIID TATA-box binding protein associated factor 1)
- CALML5 (calmodulin like 5)
- CCR7 (C-C motif chemokine receptor 7)
- CLSTN2 (calsyntenin 2)
- CYP2C9 (cytochrome P450 family 2 subfamily C member 9)
- E2F3 (E2F transcription factor 3)
- FOXK2 (forkhead box K2)
- GPX1 (glutathione peroxidase 1)
- ICMT (isoprenylcysteine carboxyl methyltransferase)
- IFNA13 (interferon alpha 13)
- IFT27 (intraflagellar transport 27)
- IL1R1 (interleukin 1 receptor type 1)
- ITGA2B (integrin subunit alpha 2b)
- ITGA4 (integrin subunit alpha 4)
- L3MBTL2 (L3MBTL histone methyl-lysine binding protein 2)
- LHX5 (LIM homeobox 5)
- LILRA2 (leukocyte immunoglobulin like receptor A2)
- LPGAT1 (lysophosphatidylglycerol acyltransferase 1)
- MAX (MYC associated transcriptional regulator X)
- MLC1 (modulator of VRAC current 1)
- MMP19 (matrix metallopeptidase 19)
- PCDHGB3 (protocadherin gamma subfamily B, 3)
- PDE1A (phosphodiesterase 1A)
- PER2 (period circadian regulator 2)
- PLA2G2A (phospholipase A2 group IIA)
- RNF149 (ring finger protein 149)
- RPS6 (ribosomal protein S6)
- SLC16A5 (solute carrier family 16 member 5)
- SLC6A9 (solute carrier family 6 member 9)
- SMARCA4 (SWI/SNF related BAF chromatin remodeling complex subunit ATPase 4)
- ST8SIA2 (ST8 alpha-N-acetyl-neuraminide alpha-2,8-sialyltransferase 2)
- SYT9 (synaptotagmin 9)
- TEAD2 (TEA domain transcription factor 2)
- TGFBR3 (transforming growth factor beta receptor 3)
- TNFRSF17 (TNF receptor superfamily member 17)
- TRPM6 (transient receptor potential cation channel subfamily M member 6)

Fitness decreased (137):
ABCC11, ADAM21, ADGRD1, ADGRE2, ALG8, ANAPC5, ARHGAP20, ARHGEF1, ATCAY, ATP10A, ATP6V0E1, BBS1, BCL2L1, BRSK1, BST1, BTG2, C5, CCR10, CD79A, CD99, CDCA8, CDH3, CDH5, CEACAM22P, CELF2,
CENPN, CENPU, CETN3, CHD2, CHFR, COG2, COG3, CTR9, CYP51A1, DDX6, DGCR2, DHX16, DNAH5, EDN1, EHBP1, ERI1, ESX1, EVPL, FBXL20, FBXW11, FN3K, FOXP2, GALNT7, GJA4, GPR155,
GPR83, HEXD-IT1, HIPK4, HLA-E, HMOX2, HNRNPH2, HOXA4, IGFBP5, IL4, IMPACT, INSM1, IRF6, KCNK10, KMT2C, KRT1, KRT13, KRT3, LMBR1, LOC100506859, LSM1, LYPLAL1, MAN2B2, MED1, METAP1, MGAT2,
MICA, MS4A14, MTREX, MYL12A, MYL12B, MYO1A, NECTIN4, NSD2, OR1B1, OR51F2, ORAI2, PAN3, PDE6B, PEX11B, PGLS, PLXNA4, POM121, POP5, PRDX1, PRDX6, PSEN1, PSMB6, PSMC2, PSMC4, PSME1,
PTEN, RAB21, RBP2, RHO, RNF19B, RNF24, RPL36A-HNRNPH2, RPS12, SBNO1, SCAP, SCN2A, SEM1, SEPTIN3, SERPINA4, SHOX, SLC16A7, SLC25A12, SLC25A15, SLC4A8, SPOCK3, SPTAN1, SRI, ST13P4, STRN, STX17,
TFB2M, TGIF2, TMEM126B, TMX3, TRHR, UBC, ZHX2, ZNF222, ZNF500, ZNF560, ZNF568, ZNF791
